Organism: Homo sapiens
Source: Enrichr library Rare Diseases GeneRIF Gene Lists
Set type: genes associated with a disease
Resource: https://www.ncbi.nlm.nih.gov/gene/about-generif

Genes (26):
IL25, ITGB3, MAPK1, CAPN1, MUC2, REG1A, STAT3, ITGAV, CLDN4, PIK3CG, NOX1, ITGA5, LEPR, PTPN11, ITGB1, TNF, TLR9, CXCL8, TLR4, PTGER4, REG1B, IL10, NLRP3, PTPN6, AIG1,
IL6

Set: Amebiasis
